Organism: Mus musculus
Source: Gene Ontology annotations
Aspect: biological process
Evidence codes: IGI genetic interaction; IMP mutant phenotype

Genes annotated directly (2):
- Hes1 (hes family bHLH transcription factor 1): involved in, IMP PMID:19609448
- Pdgfb (platelet derived growth factor subunit B): acts upstream of or within, IGI with Abl1 PMID:18827006; IGI with Ptpn11 PMID:18827006

GO term: positive regulation of mitotic cell cycle, embryonic
Any process that activates or increases the frequency, rate or extent of progression through the embryonic mitotic cell cycle.
Identifier: GO:0045977
Synonyms: positive regulation of embryonic mitotic cell cycle; positive regulation of embryonic mitotic cell cycle progression; positive regulation of progression through embryonic mitotic cell cycle; up regulation of mitotic cell cycle, embryonic; up-regulation of mitotic cell cycle, embryonic; upregulation of mitotic cell cycle, embryonic
Parent terms: is a regulation of mitotic cell cycle, embryonic; is a positive regulation of mitotic cell cycle
Regulates: positively regulates mitotic cell cycle, embryonic
